# TG(18:0/20:2n6/18:3(6Z,9Z,12Z))

Organism: Homo sapiens
Source: Harmonizome dataset HMDB Metabolites of Enzymes
Set type: metabolite
Association: protein-metabolite associations by manual literature curation
Measurement: association by literature curation

Genes (34):
- APOA1 (apolipoprotein A1)
- APOA4 (apolipoprotein A4)
- APOA5 (apolipoprotein A5)
- APOB (apolipoprotein B)
- APOC3 (apolipoprotein C3)
- APOE (apolipoprotein E)
- CD36 (CD36 molecule (CD36 blood group))
- CEL (carboxyl ester lipase)
- CES1 (carboxylesterase 1)
- CETP (cholesteryl ester transfer protein)
- CPT1A (carnitine palmitoyltransferase 1A)
- CPT1B (carnitine palmitoyltransferase 1B)
- CPT2 (carnitine palmitoyltransferase 2)
- DGAT1 (diacylglycerol O-acyltransferase 1)
- DGAT2 (diacylglycerol O-acyltransferase 2)
- LIPA (lipase A, lysosomal acid type)
- LIPC (lipase C, hepatic type)
- LIPE (lipase E, hormone sensitive type)
- LIPF (lipase F, gastric type)
- LIPG (lipase G, endothelial type)
- LPL (lipoprotein lipase)
- MGLL (monoglyceride lipase)
- MOGAT1 (monoacylglycerol O-acyltransferase 1)
- MOGAT2 (monoacylglycerol O-acyltransferase 2)
- MOGAT3 (monoacylglycerol O-acyltransferase 3)
- MTTP (microsomal triglyceride transfer protein)
- P4HB (prolyl 4-hydroxylase subunit beta)
- PLB1 (phospholipase B1)
- PNLIP (pancreatic lipase)
- PNLIPRP1 (pancreatic lipase related protein 1)
- PNLIPRP2 (pancreatic lipase related protein 2 (gene/pseudogene))
- PNPLA3 (patatin like domain 3, 1-acylglycerol-3-phosphate O-acyltransferase)
- PNPLA4 (patatin like domain 4, phospholipase and triacylglycerol lipase)
- SLC27A1 (solute carrier family 27 member 1)

Link: http://www.hmdb.ca/metabolites/HMDB45140
